Relations of Homo sapiens GFRA3 in MSigDB transcription factor motif sets, through Pathway Commons

GFRA3 has its expression controlled by FOXM1; GATA1; GATA6; GFI1; IRF1; KAT2B; LMO2; TAL1; TCF3; TCF4; YY1; ZBTB18.